PMC5945496 F6
Homo sapiens, Enrichr library PFOCR Pathways 2023

Study: PMC5945496
Set type: genes read from a pathway figure of a published paper
Resource: https://pfocr.wikipathways.org/

Genes (12):
- ABCC3 (ATP binding cassette subfamily C member 3)
- BRAF (B-Raf proto-oncogene, serine/threonine kinase)
- GCLM (glutamate-cysteine ligase modifier subunit)
- HMOX1 (heme oxygenase 1)
- HRAS (HRas proto-oncogene, GTPase)
- KEAP1 (kelch like ECH associated protein 1)
- PSMA2 (proteasome 20S subunit alpha 2)
- PSMC1 (proteasome 26S subunit, ATPase 1)
- SFN (stratifin)
- SLC7A11 (solute carrier family 7 member 11)
- TXN (thioredoxin)
- TXNRD1 (thioredoxin reductase 1)
